trastuzumab pharmacodynamics pathway
Rattus norvegicus, Rat Genome Database Pathway Ontology annotations

The pathway of trastuzumab-target interaction and of the biochemical or physiological responses to drug. The drug interferes with the epidermal growth factor receptor 2, overexpressed in certain cancer types. Genetic variations can cause differences in the response of the organism to the drug.

Identifier: PW:0002353
Parent terms: is a trastuzumab drug pathway
Evidence codes: ISO sequence orthology

Genes annotated directly (1):
- Egfr (epidermal growth factor receptor): ISO from SMPDB
